Organism: Homo sapiens
Source: ChEA3 tissue library, urinary
Content: genes co-expressed with the factor in samples of this tissue

Co-expressed genes (300):
CEP170B, CC2D1A, MARK2, CMIP, ZNF865, BICRA, PITPNM1, REXO1, NCOR2, NFIC, TSC22D4, PRKD2, CAMSAP3, ZBTB7B, ZFPM1, SCRIB, JUP, RFX1, ARRDC1, TMEM238, TOM1L2, SBNO2, SACK1H, ELL, LSR,
RAB11B, RAB40C, SETD1B, PRR12, PRICKLE3, TESK1, ZNF219, BCL9L, CDC42BPG, GRK2, FIZ1, PAK4, STXBP2, ST14, ZNF385A, MED25, RNPEPL1, ATG2A, PKP3, PIP5K1C, TRAPPC14, PLEKHH3, PPP1R13L, WNT10A, MEX3D,
C6orf132, TTC22, EML3, FAM89B, MKNK2, CIC, PCNX3, MAP2K7, MAFK, ZNF787, MBD6, CRYBG2, ABHD17A, GAS2L1, DDR1, CORO1B, NR2F6, GNA11, FBRSL1, STAP2, TNK2, SERINC2, TRIM26, EVI5L, BRD4,
RABEP2, SREBF1, TMEM259, TNRC18, RARG, ACTN4, MIDN, ARHGEF18, CENPB, FZR1, MYPOP, UBALD2, SPPL3, ELMO3, GIPC1, RXRA, DAB2IP, ATG4D, PPDPF, CASZ1, TMEM79, AHDC1, VPS37C, CITED4, PIK3R2,
RHOD, SCAF1, ULK1, PTPN23, TNK1, CLDN7, TPRN, MAPK13, ARHGAP39, B3GALT4, MICALL1, FAM53B, ZNF296, TLE5, GPR137, PEX6, MAP3K11, NHSL3, HSPB1, KRT13, GPC1, RAI1, MED15, SPINT1, KIFC2,
SAMD1, UNC93B1, SYVN1, HR, ZSWIM4, TEAD3, CNOT12, PPP1R37, CBX4, GAK, CELSR2, RHOV, TRIM29, MINK1, FUT3, FBRS, METRNL, ZBTB4, KDF1, STK11, PPARD, PNPLA2, TLNRD1, NECTIN1, CAPN1,
LRP5, TMEM63B, MYH14, HDAC10, USF2, PLXNB2, CNKSR1, VPS37B, PRKCD, FSCN2, ALDH16A1, PPP6R1, ZC3H3, NR1H2, INAFM1, ZNF524, RBBP8NL, TJP3, RNF225, WIZ, CCDC120, SMIM22, RNF208, DOT1L, BTBD2,
BAIAP2, ZNF513, LRCH4, CSNK1G2, LAD1, P2RY2, BUB1B-PAK6, ZNF750, ABCD1, RELA, PIM3, ANO7L1, IRF5, DVL3, IRX3, KLHL21, MOSPD3, CTDP1, LY6D, KLF16, CLIC3, ANKRD9, CEBPB, ARHGAP23, AC234582.1,
HOOK2, IER5L, PACSIN3, LMF2, NPEPL1, EPN3, LEMD2, ABCA7, ANXA11, CAPN15, SFN, RAB25, ANKRD11, PLEKHN1, RPS6KA4, LYPD3, TACSTD2, ZC3H4, MROH6, FHIP2B, CLPTM1, FAM110A, KMT2B, ZDHHC8, DRD4,
DGAT1, CPTP, MLLT1, TICAM1, ZNF414, OGFR, TFAP2C, NOXA1, MAP3K10, CLUH, LRP10, SHB, CCDC61, CRACDL, SPSB3, C6orf136, DVL1, CYSRT1, THEM6, GIT1, ZNF579, GRIN3B, KRT19, NBEAL2, TOLLIP,
BCL3, WIPF2, NACC1, ZFTRAF1, YIPF2, AP5B1, ADAMTSL5, GLI4, LRFN3, ZMIZ2, MIGA2, MAP2K3, ATP13A1, DMWD, ZNF316, TUSC1, TRAF4, PRR7, TMEM134, SIRT7, YBX1P4, KRT4, ARHGEF5, ESRRA, ESRP2,
CASKIN2, SSBP4, RGL2, JAG2, LPCAT4, IDUA, ATF6B, CRB3, RNF31, PITX1, PLEKHG3, F8A1, GNB2, GMEB2, INTS1, NOTCH1, HSF1, SAMD10, TINAGL1, PROM2, USP20, LMTK3, WWP2, KCNK7, ADCK5

Transcription factor: ZBTB7A (zinc finger and BTB domain containing 7A)
